Therapeutic Target Database, literature-reported target

Drugs by highest clinical status
Investigative: ISIS 110074; ISIS 110065; ISIS 110067; ISIS 110068; ISIS 110073; ISIS 110066; ISIS 110064

Function: It is found associated with intranucleolar chromatin and pre-ribosomal particles. It induces chromatin decondensation by binding to histone H1. It is thought to play a role in pre-rRNA transcription and ribosome assembly. May play a role in the process of transcriptional elongation. Binds RNA oligonucleotides with 5'-UUAGGG-3' repeats more tightly than the telomeric single-stranded DNA 5'-TTAGGG-3' repeats. Nucleolin is the major nucleolar protein of growing eukaryotic cells.
Class: mRNA target
Synonyms: Protein C23 (mRNA); Nucleolin (mRNA)
Gene: NCL
Target: Nucleolin messenger RNA (NCL mRNA)
